Organism: Caenorhabditis elegans
Source: Alliance of Genome Resources disease annotations
Evidence codes: IEA electronic annotation

Associated genes (3):
- sta-1 (Signal transducer and activator of transcription 1): implicated via orthology, IEA based on STAT4 (Hsa)
- cdh-8 (Cadherin domain-containing protein): implicated via orthology, IEA based on PCDH1 (Hsa)
- F46H5.4 (C2 DOCK-type domain-containing protein): implicated via orthology, IEA based on DOCK8 (Hsa)

Further genes annotated to more specific terms (35):
adm-4 C29A12.6 ced-3 csp-1 csp-2 daf-12 F25D1.3 F56A4.3 F56A4.4 gst-1 gst-10 gst-23 gst-25 gst-41 haf-7 haf-8 K03B8.6 nfki-1 nhr-141 nhr-168 nhr-48 ocr-1 ocr-2 ocr-4 osm-9
R193.2 soc-2 ver-1 ver-3 ver-4 Y45G12C.3 zmp-2 zmp-3 zmp-5 zmp-6

Disease: contact dermatitis
A type of acute or chronic skin reaction in which sensitivity is manifested by reactivity to materials or substances coming in contact with the skin. It may involve allergic or non-allergic mechanisms.
Identifier: DOID:2773
Synonyms: contact dermatitides; contact dermatitis/eczema; Contact Eczema; contact hypersensitivities; Contact Hypersensitivity; Contact Sensitivities
Parent terms: is a dermatitis; is a Eczematous Skin Diseases
Child terms with annotated genes: allergic contact dermatitis (38)
